# MP_ABNORMAL_RETINAL_GANGLION_CELL_AXON_GUIDANCE

Organism: Mus musculus
Source: MSigDB 2026.2.Mm, Mammalian Phenotype Ontology

any anomaly in the signaling mechanisms that allow precise navigation and connections of retinal ganglion cell axonal growth cones to effector tissues

Members (5):
Bmpr1b, Klf7, L1cam, Vax1, Vax2

Exact source: MP:0014750
